Nephrosis
Homo sapiens, Harmonizome dataset DISEASES Text-mining Gene-Disease Association Evidence Scores 2025

Set type: disease
Association: gene-disease associations from automated text-mining of biomedical literature
Measurement: association by text-mining

Genes (956):
NPHS1, NPHS2, PLA2R1, ALB, THSD7A, CD2AP, SYNPO, ACTN4, PLCE1, APOL1, TRPC6, WT1, ACE, COQ8B, REN, PODXL, INF2, COQ6, COQ2, KIRREL1, SMPDL3B, PDSS2, SERPINC1, COL4A3, LRP2,
C3, COL4A4, AGT, COL4A5, LMX1B, NELL1, CRP, PTPRO, PDSS1, HAVCR1, SMARCAL1, MYO1E, TGFB1, WDR73, COQ8A, CUBN, APOB, COQ9, POMC, IL6, TNF, NUP93, B2M, NUP107, SGPL1,
UMOD, AQP2, CRB2, CST3, CD4, PRTN3, LCN2, COQ4, F2, TBC1D8B, OGA, GC, INS, ANGPTL4, PAX2, PLG, AMBP, TTR, IL1B, GPT, CMIP, FN1, MPO, F3, MYH9,
APOA1, OSGEP, CD80, TP53RK, CD19, NPPA, ARHGDIA, CFH, KANK2, ITGA3, ARHGAP24, NCK1, NUP133, KIRREL2, EXT1, COQ7, LAGE3, DGKE, IFNG, CD8A, PCSK9, CCL2, PTH, NUP160, NUP205,
IL2, AVP, CLCN5, HPX, SEMA3B, STOM, IL4, KIRREL3, KANK1, A2M, SLC12A1, CFHR5, EMP2, GON7, IL10, LDLR, EPO, PXDN, SERPINA1, PXDNL, DDN, VWF, RHOA, COQ5, HLA-DQA1,
MTOR, IL13, APOE, SLC5A2, APOC2, FAT1, TJP1, HP, IL18, TPRKB, PTPRU, CFHR1, LPL, LPA, TNS2, EGF, MME, LCAT, SAA1, SAA2-SAA4, CFP, CLCF1, EXT2, LAMA5, AGTR1,
PRSS8, SLC12A3, FABP1, HMGCR, NPPB, KANK4, SERPINA7, CFHR3, IFNA1, EDN1, MYOM2, SAA2, IL1A, HLA-DQA2, APOC3, LIPC, AKT1, GAPDH, TRPC5, FGF23, NR3C1, MBL2, TNFSF13B, SAA4, NR3C2,
NUP85, CDC42, PCDH7, COQ3, CYP3A5, IL17A, CTLA4, CD68, CASP3, APOA2, MB, ACTB, ADAMTS13, SERPINE1, CXCL8, OCRL, F9, CCN2, CD151, CNTN1, CKB, CKM, FOXP3, CKMT2, CKMT1B,
ANGPTL3, KL, AQP1, CTSL, FCGRT, APOA4, GAPVD1, AGRN, IFNA2, CD46, C4A, IFNA17, THBD, MEFV, ATP4A, ANKFY1, SCARB2, ATP12A, CD40, IFNA5, IFNA4, CFB, IFNA6, TLR4, ADCK2,
IFNA16, IFNA7, IFNA8, IFNA13, MAGI2, IFNA10, IFNA21, IFNA14, F7, TLN1, GSN, MEST, SPP1, ICAM1, NFKB1, SCNN1G, SLC9A3, EZR, SDC1, PIK3CD, GPIHBP1, PIK3CG, PIK3CB, CP, CDH3,
CYP3A4, SRC, SERPINF2, NLRP3, SCARB1, ACE2, PPARA, AFP, PLAU, SIX2, C4B, ANLN, LMF1, PIK3CA, ESPN, KDR, GPX3, AVPR2, HSPG2, SMAD3, BCL2, TTC21B, GLCCI1, LAMB2, CD44,
DNAH8, PPARG, CNOT11, HMOX1, GPT2, APOH, CTNNB1, VCAM1, KNG1, NPHP1, APOM, IGF1, DNAJB9, IL5, GPX5, PKHD1, GPX6, GPX7, GPX8, GPX2, COL18A1, GPC5, ORM1, ORM2, APOA5,
NOX4, BMP7, SCNN1B, FYN, TP53, PLAT, CD40LG, CLU, F8, CD38, MYH14, HLA-DRB1, FLT1, STAT3, APCS, ILK, ASPG, AHSG, CLCN1, NOS3, JUN, ETFDH, COQ10A, SMPD1, PKD1,
SCIN, ABCB1, CASP1, CFI, GLA, YRDC, AFM, PTGS2, TLN2, VTN, ADIPOQ, NCAM1, IQGAP1, ALG1, CD34, MMP9, CCL5, PPIG, CFHR2, TG, AKR1B1, LDLRAP1, HLA-DQB1, PECAM1, CYCS,
MC2R, AMN, SIRT1, LECT2, MAF, TRIM8, NFASC, FCAR, TNFRSF25, CD55, WASL, CETP, MASP2, CDH1, ITGB4, LEP, COQ10B, JAK2, CD59, SMAD2, MTHFR, NID1, SELP, PPARGC1A, SERPINF1,
MMACHC, CD5, MC1R, SERPINA6, FCGR3B, FGF9, PTPRC, IFNB1, TNFRSF1A, HSD11B2, CD36, MAPK3, ADCK1, ABCA1, TRPC3, NUP37, CD28, FGA, KCNJ1, HIF1A, MAFB, FCGR3A, NPNT, EGFR, NFKBIA,
IMPDH2, COL4A1, VCL, CSF3, PIK3C2A, TNFSF12, FGF5, CXCL10, SGK1, PIK3C3, GCG, FGF8, MYO9A, NFE2L2, TIMP1, CAV1, FGF7, APTX, CFHR4, FGF20, SH3KBP1, FGF16, MC5R, FGF4, ANXA5,
SELE, CLDN1, COL4A6, FGF17, HSPA5, SMAD7, ATP6AP2, ADCK5, NCK2, FGF6, FGF22, FGF18, FGF10, BAX, ASAH1, CNTNAP1, MANF, SERPING1, CLDN7, ITSN2, CD86, FGF3, C1GALT1, PCNA, TLR2,
EYA1, DAG1, LHX1, C1S, PDGFRB, DPP4, PF4, MMP2, GNE, TLR3, PLAUR, ITGB1, NTNG1, C5AR1, MYD88, KIT, IGFBP7, RELA, SMAD9, CALM3, CD27, CDH17, CTNS, TIMP2, OSGEPL1,
PMM2, ANXA2, HLA-A, XDH, PRKD1, TRIM21, C5, ADA, PAX8, PKD2, WNT4, CLVS1, CD276, A1BG, PODXL2, GATA3, F10, PDCD1, SERPIND1, SALL1, FGF2, SHROOM3, IFT140, C3AR1, FURIN,
FBL, SNAI1, VASN, MASP1, PON1, PDPN, PLCG2, THY1, CFL1, KLF15, CALML6, CALML4, BCHE, CALML5, CALML3, MIF, EDNRA, TRPV5, TNFRSF10A, NTNG2, VLDLR, HBEGF, TLR9, WDR4, CYBB,
BAIAP2, SOD2, SREBF2, CD274, MUC1, IL2RA, RPL17, PXN, CLIC5, CD163, ITGAM, TGM2, APLP1, GUCA2B, SLC3A1, NES, EPB41L5, TFRC, NPHP4, CSF2, ABCG5, TNFRSF13B, MIOX, NUP188, THBS1,
WHAMM, CALHM6, SLC7A9, TPO, ENO1, WAS, STAT1, DAAM2, CCR2, ACHE, C1GALT1C1, ACTN1, WNK4, JAG1, CTSS, BGLAP, IL1RN, ELANE, PGF, CASR, HLA-B, WNT9B, NPHP3, GSK3B, TNFSF11,
PPBP, PRDM15, ZHX3, UCHL1, APOC1, MYC, LOX, GLP1R, HGF, CXCL16, SREBF1, ITSN1, NFATC1, GOT2, ITGB3, CYP27B1, TNFRSF13C, PRKCA, CALB1, SLC22A12, ATG5, SLC34A1, CEACAM5, CLCNKB, ZHX1,
INSR, LAMB1, CCL3, CORIN, CR2, CCND1, CASP8, AVIL, DNTT, IGFBP3, FASLG, ANGPT2, C1R, LGALS3, TLR7, SIRT3, BECN1, BCS1L, SLC26A4, PRKACG, KANK3, FOXD1, TNFSF13, SLC22A2, ZHX2,
SDCCAG8, PRKACA, KLKB1, AQP3, RASA1, CD9, DCN, KEAP1, PRKACB, CDK20, ATP6V1B1, AZGP1, DPAGT1, S100A4, FDX2, AXDND1, SLC22A6, XPR1, MSN, NOTCH1, SLC5A1, TNFRSF1B, SLC14A2, TF, CREB1,
ABL1, BTK, CXCL9, CD2, DHODH, ROBO2, CD81, RDX, CD63, RBP4, NOTCH2, TFPI, CASP9, COL1A1, FOS, ERVW-1, EFNB1, PLEC, IL9, CAPZA1, NUP35, GDNF, TNFRSF11B, LOC102723407, BRAF,
CXCL1, SAMD9, PIGR, SLC2A4, MTTP, PTEN, CAPZA2, SLC22A8, TNFRSF12A, IGBP1, VEGFC, ETHE1, CD24, MMP7, HSPA4, HAMP, ATP7B, CTSD, TOR1A, SHBG, CDH5, UTS2, HTRA1, ST6GALNAC2, CYP2C9,
CXCR4, CLVS2, SEH1L, CYP7A1, CRELD2, HSP90B1, ABCG1, NPR3, SMAD4, ITGA8, ENPEP, EXOC4, ERV3-1, IL7, MVK, CYP11B2, LRRC7, LAMP1, HNF1B, ERVFRD-1, F2R, ASIC2, EDNRB, NUP43, FCGR2B,
CTSB, MUSK, NPR1, RMND1, AGTR2, HSP90AA1, ITGB2, TAGLN, BGN, SLCO6A1, RAB5A, HSPB3, LTF, RRM2B, RAPGEF1, ESR1, ITGA2B, MRC1, OCLN, APOL2, CLIC6, AGXT, SQOR, MYO7B, TMPRSS2,
BCL2L1, FKBP1A, CXCL12, FLT4, GSR, HSP90AB1, EIF2AK3, FCGR2A, GLB1, PROCR, BCR, SDC4, ITGAX, PLTP, TMEM11, MGP, WTIP, ANXA1, SST, FGB, NQO1, ATF6, MMEL1, CYP24A1, SOCS1,
TRPC1, LGALS4, SEMA3A, DDIT3, VIM, SSB, SPHK2, PTK2, ACTN3, PNLIP, ANGPT1, MMP3, SELL, MMP1, ADCYAP1, DNM1L, CCR5, WNK1, CTTN, SYNJ1, CANX, ABCG8, EXOC5, ZAP70, SYNPO2,
CDKN1C, DES, HYOU1, CRLF1, MGAM, CFL2, ELN, PDGFB, CYP11A1, PLA2G2A, GPC1, JAK1, PTGS1, IKBKB, CX3CL1, FDXR, NR1I2, SYNJ2, LIPG, TGFBR2, CMA1, IL4R, TGFBR1, VASP, TBL1X,
ITGA2, EPGN, IL15, HCLS1, TNFRSF8, TGFB2, DNAJB11, COL1A2, ENTPD1, FOXO1, SMARCA2, SCNN1A, CFTR, TBC1D21, DACH1, OPTN, NR1H4, YWHAB, CD79A, CRK, PPARD, BCAR1, ELMO1, KLK3, AGER,
TRPM6, NEDD4L, XBP1, XPO5, PSORS1C2, DNASE1, GALNT2, NOX1, RET, ERN1, APP, SUCO, NRP1, LAMC1, RAB11A, COL4A2, GRB2, ANXA3, ACTA1, ENG, MAPK1, NFRKB, TXN, RPS6KB1, CYP2R1,
BMP4, PRKCI, KIF21A, CCK, PLA2G1B, PRF1, HSPB1, DLL1, SPHK1, MAPK8, PLA2G10, RBPJ, CCL4, REL, TAGLN3, HORMAD2, EGR1, PF4V1, TEK, CSH2, PTGDS, FUT4, PRSS2, SLC13A1, NCF2,
C2, LRG1, PRL, HMGB1, SI, AMPD2, SLC12A2, TNNI3, GATM, ACTN2, KCNA3, TAGLN2, STAT6, STIM1, FLNA, LRBA, NTSR1, VEGFB, H3-5, SCN10A, DUOX1, H3-4, ROCK1, CTRB2, RAC2,
NPC1L1, PSMB8, CD1C, IGFBP2, FCER1G, RAPGEF4, ALK, H3C13, ANPEP, ADAM17, PTX3, DGAT1, CD52, SERPINB7, CTRB1, TFEB, OLR1, ANGPTL8, SNRPB2, RETN, H3C12, GUCA2A, CCR7, GJA1, HPRT1,
HPSE, ZMPSTE24, TNFRSF17, H3-3B, IL7R, ST14
